Relations of Homo sapiens PPP2R5E in MSigDB transcription factor motif sets, through Pathway Commons

PPP2R5E has its expression controlled by E2F1; GTF2A1; GTF2A2; GTF3A; MAZ; NF1; NKX2-1; REPIN1; SP1; SP3; TFAP4; ZIC2.